DNA/RNA helicase activity
Saccharomyces cerevisiae S288C, Gene Ontology annotations

Unwinding of a DNA/RNA duplex, i.e. a double helix in which a strand of DNA pairs with a complementary strand of RNA, driven by ATP hydrolysis.

Identifier: GO:0033677
Synonyms: ATP-dependent DNA/RNA helicase activity
Parent terms: is a helicase activity; is a ATP-dependent activity, acting on DNA; is a ATP-dependent activity, acting on RNA; is a catalytic activity, acting on RNA
Child terms with annotated genes: 5'-3' DNA/RNA helicase activity (2)
Aspect: molecular function
Evidence codes: IDA direct assay

Genes annotated directly (5):
- DBP1 (putative DEAD-box ATP-dependent RNA helicase DBP1): enables, IDA PMID:21884706
- DBP9 (ATP-dependent DNA/RNA helicase): enables, IDA PMID:15028736
- EST3 (telomerase subunit EST3): enables, IDA PMID:16884717
- MPH1 (3'-5' DNA helicase): enables, IDA PMID:26966248
- SEN1 (DNA/RNA helicase SEN1): enables, IDA PMID:36864660

Further genes annotated to more specific terms (1):
NAM7
